# Combined oxidative phosphorylation defect type 26

Organism: Homo sapiens
Source: Orphanet rare diseases and associated genes

A rare mitochondrial oxidative phosphorylation disorder characterized by a highly variable phenotype which may present as exercise intolerance with prominent exertional dyspnea, progressive muscle weakness, spasticity, and neuropathy, but without cognitive impairment or cardiac involvement, or as global developmental delay, growth retardation, hypotonia, and spasticity. Hypertrophic cardiomyopathy, optic atrophy, seizures, and dysmorphic facial features have also been reported in the more severe phenotype. Serum lactate may be elevated, and muscle biopsy shows myopathic features and variably decreased activity of mitochondrial respiratory chain complexes.

Associated genes (1):
- TRMT5 (tRNA methyltransferase 5): disease-causing germline mutation(s), PMID:26189817

Identifier: ORPHA:477684
Parent terms: is a Mitochondrial disorder due to a defect in mitochondrial protein synthesis; is a Neurometabolic disease
